adult doublesex prA TN2 (male) neuron
Drosophila melanogaster, Alliance of Genome Resources curated wild-type expression

Doublesex-expressing neuron of the adult male that has its cell body in the anterior part of the prothoracic neuromere, on the dorsal side.

Identifier: FBbt:00047372
Synonyms: doublesex-expressing prothoracic TN2 neuron A; dsx-prA
Parent terms: is a prothoracic neuron; is a adult doublesex TN2 (male) neuron

Genes expressed here (1):
- dsx (doublesex): (adult stage, in situ reporter) PMID:20454565
